Organism: Homo sapiens
Source: miEAA, NPInter mature

microRNAs (16):
hsa-miR-10b-3p, hsa-miR-1224-3p, hsa-miR-1285-3p, hsa-miR-141-3p, hsa-miR-200a-3p, hsa-miR-2117, hsa-miR-3192-5p, hsa-miR-4273, hsa-miR-513c-5p, hsa-miR-514b-3p, hsa-miR-548m, hsa-miR-609, hsa-miR-612, hsa-miR-616-3p, hsa-miR-629-3p, hsa-miR-649

microRNA set: ZNF343
